# positive regulation of Toll signaling pathway

Organism: Homo sapiens
Source: Gene Ontology annotations
Aspect: biological process
Evidence codes: IGI genetic interaction

Any process that activates or increases the frequency, rate or extent of the Tl signaling pathway.

Genes annotated directly (1):
- APP (amyloid beta precursor protein): involved in, IGI with TLR4, CD36, TLR6 PMID:20037584

Identifier: GO:0045752
Synonyms: positive regulation of Tl signaling pathway; positive regulation of Tl signalling pathway; up regulation of Toll signaling pathway; up-regulation of Toll signaling pathway; upregulation of Toll signaling pathway
Parent terms: is a regulation of Toll signaling pathway; is a positive regulation of signal transduction
Regulates: positively regulates Toll signaling pathway
